establishment of planar polarity (GO:0001736)
Danio rerio, FishEnrichr library GO Biological Process GeneRIF Predicted zscore

Set type: genes predicted for the term from their co-expression with genes already linked to it

Genes (106):
acvr1l, ajuba, akap12b, alcamb, amotl2a, apela, arf1, aspm, cad, ccnd1, cdc25b, cdh1, cdt1, cers2b, chd7, ctcf, ctnna1, ctnnb2, cxadr, cyp26a1, ddx39ab, dkc1, dld, dtl, dvl2,
elavl1a, elovl7b, ephb4b, esco2, etv4, ezh2, fbl, fgf3, fgfr1a, foxa3, foxh1, ftr82, fzd7a, gbx1, gpc4, grhl1, grhl3, gsc, gspt1l, has2, hcfc1a, hdac1, her1, id1, igf2bp1,
ism1, klf17, krt8, lama1, lamb1a, lft1, metap2b, mych, ncaph, nolc1, nucleolin, pak4, panx1a, pard6gb, pcna, pip5k1aa, pou5f3, prickle1b, prpf8, rac1a, racgap1, rad21a, rarab, ror2, sae1,
sall4, sfrp1a, slc16a1b, slc43a1a, smad5, smarca4a, smarcc1a, smo, snai1a, snu13b, sox11b, sox19a, sp5l, ssrp1a, stm, tbx16, tbxta, tdgf1, tjp3, tmprss4a, tnpo2a, ttk, uhrf1, vgll4l, vox,
vrtn, wee1, wls, wnt5b, yap1, ybx1
